Organism: Macaca mulatta
Source: Gene Ontology annotations
Aspect: molecular function
Evidence codes: IBA biological aspect of ancestor; IEA electronic annotation

Genes annotated directly (3):
- MTMR6 (myotubularin related protein 6): enables, IEA; IBA
- MTMR7 (myotubularin related protein 7): enables, IBA
- MTMR8 (myotubularin related protein 8): enables, IBA

Further genes annotated to more specific terms (10):
- MTMR2 (myotubularin related protein 2)
- MTMR3 (myotubularin related protein 3)
- PTPRQ (protein tyrosine phosphatase receptor type Q)
- MTMR4 (myotubularin related protein 4)
- SYNJ2 (synaptojanin 2)
- FIG4 (FIG4 phosphoinositide 5-phosphatase)
- MTMR14 (myotubularin related protein 14)
- SYNJ1 (synaptojanin 1)
- MTM1 (myotubularin 1)
- MTMR1 (myotubularin related protein 1)

GO term: phosphatidylinositol-3,5-bisphosphate phosphatase activity
Catalysis of the reaction: 1-phosphatidyl-1D-myo-inositol 3,5-bisphosphate + H2O = 1-phosphatidyl-1D-myo-inositol phosphate + phosphate.
Identifier: GO:0106018
Parent terms: is a phosphatidylinositol bisphosphate phosphatase activity
Child terms with annotated genes: phosphatidylinositol-3,5-bisphosphate 5-phosphatase activity (1); phosphatidylinositol-3,5-bisphosphate 3-phosphatase activity (12)
